Transcription factor: ZNF473 (zinc finger protein 473)
Species: Homo sapiens
Database: ChEA3 tissue library, muscle
Content: genes co-expressed with the factor in samples of this tissue

Co-expressed genes (300):
TCP1, DBF4, NOLC1, STIL, SNRNP40, DDX39A, EZH2, DNAJA1, KIF15, RFWD3, NCAPG, EIF4A3, ILF2, NUP50, CDC20, PRPF4, CCNE1, RAD18, BORA, SASS6, PLK4, KPNA2, BUB3, DDX21, DUSP12,
DDX31, DDX20, SGO2, NCAPH, CIP2A, YRDC, CENPO, ORC1, RAE1, DSCC1, HASPIN, SRSF3, TPX2, UBE2C, NDC1, KIF18A, FBXO5, SRSF7, SPAG5, ZNF887P, TICRR, RAET1K, NOP2, DCLRE1B, CDCA8,
KPNB1, GTPBP4, CNOT9, ATAD2, CDCA2, SMC2, HNRNPF, UBE2SP2, UTP14A, TAF5, UBE2S, RAD51AP1, DHX9, MASTL, KIF2C, RCC2, KIF4A, HSPA8, CCT5, XPO5, CDCA5, SET, RCC1, WDR3, MED30,
DNMT1, KIF20B, HJURP, MCM10, CCT6A, SKA3, CCT8, TUBB4B, CENPA, NCAPD2, NUP188, RAD54L, SLBP, RFC4, BUB1B, MCM7, PSRC1, RACGAP1, SRRT, LYAR, WDHD1, CLSPN, TRIP13, NUF2, AURKA,
EIF4A1, DEPDC1B, MELK, XRCC5, YTHDF2, CSE1L, CKAP2L, CPSF3, PHF5A, GTF3C4, DNA2, SMC3, TOPBP1, DDIAS, NUCLEOLIN, SUPT16H, LMNB1, CDC6, PAICS, SMC4, PIP5K1A, RRM2, FAF2, CCT3, UTP18,
MKI67, KIF11, CENPE, ZNF317, TRAIP, NOL11, GBX2, H2AZ1, POLQ, CDC23, DSN1, PPP1R8, GLMN, NCAPD3, NAT10, TOE1, ERCC6L, FANCB, FOXM1, CCNB1, KIF23, KIFC1, NKRF, MIS18A, PRDM4,
CDCA4, MRGBP, RAD54B, MTFR2, HSPD1, NFYA, ABCE1, ZWINT, TTK, EME1, STIP1, MCMBP, PINX1, ACTBP11, CCT4, RRP1B, BLM, NIP7, GINS2, GMNN, ARHGAP19, BAZ1B, RUVBL1, RUMY2, RNF4,
CEP72, PRIM1, RPL7A, LMNB2, TACC3, NEIL3, RBBP8, HEATR1, CENPU, HELLS, NECAP1, C5orf34, RP5-1106E3.1, RAN, ARMCX5, KIF14, FIGNL1, PRC1, PSMG1, DTL, MYBL2, TUBA1B, SEC23B, PNO1, CSTF2,
HMGXB4, SNRPB, BIRC5, ODF2, MSH6, RAD51, ZWILCH, RFC2, XRN2, NUSAP1, PCNA, POLR3C, PPIA, POC5, WDCP, UHRF1, BUB1, SACK1D, USP1, GATC, MIEF1, MCM6, PRPF38A, DHX33, NUP205,
ASPM, GRWD1, EXOSC10, INTS7, ECT2, RUMY4, TOP1, PDCD2, NLE1, NCAPG2, ODC1, TRA2B, ZNF286A, NEMP1, ZNHIT6, RP11-424C20.2, NXT1, PDCD11, TMPO, TAF2, CCDC138, ARHGAP11A, RECQL4, DDX27, UBE2T,
CDKN2AIP, ESPL1, YARS2, SPTY2D1, CDC25C, FANCA, C18orf54, GPR156, ULBP3, XRCC6, FEN1, BAZ1A, SRP72, POLE2, TROAP, PLK1, WDR76, SAAL1, PACC1, MYC, GPR3, RUMY1, KIF18B, CENPN, SCML2,
ADNP2, MCM2, R3HCC1L, APOBEC3B, AURKB, SLC10A4, DHX15, TDP1, PPAT, DEPDC1, EED, EXOSC9, PRELID3B, CCNA2, RPS7, IFT56, C9orf40, ZNF184, GPRIN1, RFC3, FBL, GTSE1, ERI1, B4GALT3, NRAS
